immunodysregulation with variable immunodeficiency and autoimmunity
Homo sapiens, GenCC gene-disease validity submissions

Identifier: MONDO:0800139

Genes (1):
- IKZF2 (IKAROS family zinc finger 2): limited (autosomal recessive, Ambry Genetics); moderate (semidominant, ClinGen) PMID:26472910 PMID:34826259; supportive (autosomal dominant, Orphanet) PMID:34826260
